FAM8A1
Homo sapiens, miEAA, miRTarBase mature

microRNAs (18):
hsa-miR-1305 hsa-miR-17-5p hsa-miR-2355-5p hsa-miR-30a-5p hsa-miR-30b-5p hsa-miR-30c-5p hsa-miR-30d-5p hsa-miR-30e-5p hsa-miR-3679-3p hsa-miR-376c-3p hsa-miR-4424 hsa-miR-4775 hsa-miR-520d-5p hsa-miR-524-5p hsa-miR-590-3p hsa-miR-6840-3p hsa-miR-7844-5p hsa-miR-99b-5p
